# SM3R.ap

Organism: Caenorhabditis elegans
Source: WormBase anatomy annotations

post-embryonic cell of pedigree SM3R.ap

Genes expressed here (1):
- dig-1 (Mesocentin): WBPaper00028377

Identifier: WBbt:0007350
Parent terms: is a post-embryonic cell
